# translational initiation

Organism: Homo sapiens
Source: Gene Ontology annotations
Aspect: biological process
Evidence codes: IBA biological aspect of ancestor; IC inferred by curator; IDA direct assay; IEA electronic annotation; IMP mutant phenotype; NAS non-traceable author statement; TAS traceable author statement

The process preceding formation of the peptide bond between the first two amino acids of a protein. This includes the formation of a complex of the ribosome, mRNA or circRNA, and an initiation complex that contains the first aminoacyl-tRNA.

Genes annotated directly (40):
- EIF3K (eukaryotic translation initiation factor 3 subunit K): involved in, IC PMID:17322308; IDA PMID:17581632; IC PMID:18599441; IBA; 1 more
- EIF3D (eukaryotic translation initiation factor 3 subunit D): involved in, IC PMID:17322308; IDA PMID:17581632; IC PMID:18599441; IDA (has input EIF4G1) PMID:24092755; 1 more
- EIF4G1 (eukaryotic translation initiation factor 4 gamma 1): involved in, TAS PMID:18426977; NAS PMID:19239892; NAS PMID:25255371; IDA PMID:29987188; 1 more
- EIF3J (eukaryotic translation initiation factor 3 subunit J): involved in, IC PMID:17322308; IC PMID:18599441
- PAIP1 (poly(A) binding protein interacting protein 1): involved in, TAS PMID:9548260
- EIF5B (eukaryotic translation initiation factor 5B): involved in, IBA
- RPS17 (ribosomal protein S17): involved in, NAS PMID:17647292
- LTO1 (LTO1 maturation factor of ABCE1): involved in, IMP PMID:23318452
- EIF4G2 (eukaryotic translation initiation factor 4 gamma 2): involved in, IBA
- EIF2B5 (eukaryotic translation initiation factor 2B subunit epsilon): involved in, IDA PMID:16289705
- EIF2S2 (eukaryotic translation initiation factor 2 subunit beta): involved in, IDA PMID:10563826; IEA
- EIF3F (eukaryotic translation initiation factor 3 subunit F): involved in, IC PMID:17322308; IDA PMID:17581632; IC PMID:18599441; IEA; 1 more
- EIF1AX (eukaryotic translation initiation factor 1A X-linked): involved in, TAS PMID:8106356; IDA PMID:9732867; IEA; IBA
- RPS3A (ribosomal protein S3A): involved in, TAS PMID:9566973
- EIF3H (eukaryotic translation initiation factor 3 subunit H): involved in, IC PMID:17322308; IDA PMID:17581632; IC PMID:18599441; IBA; 1 more
- LARP1 (La ribonucleoprotein 1, translational regulator): involved in, IMP PMID:20430826; IMP PMID:24532714
- EIF3M (eukaryotic translation initiation factor 3 subunit M): involved in, IC PMID:17322308; IC PMID:18599441
- EIF4G3 (eukaryotic translation initiation factor 4 gamma 3): involved in, NAS PMID:19239892; IBA
- EIF3B (eukaryotic translation initiation factor 3 subunit B): involved in, IC PMID:17322308; IDA PMID:17581632; IC PMID:18599441; IDA PMID:8995410; 2 more
- EIF3G (eukaryotic translation initiation factor 3 subunit G): involved in, IC PMID:17322308; IDA PMID:17581632; IC PMID:18599441; IBA; 1 more
- EIF2B2 (eukaryotic translation initiation factor 2B subunit beta): involved in, IDA PMID:16289705; IBA
- RPS5 (ribosomal protein S5): involved in, IC PMID:15883184
- DDX3X (DEAD-box helicase 3 X-linked): involved in, IMP PMID:26100019
- EIF2A (eukaryotic translation initiation factor 2A): involved in, IDA PMID:12133843; IEA; IBA
- EIF4A1 (eukaryotic translation initiation factor 4A1): involved in, NAS PMID:19239892
- EIF3I (eukaryotic translation initiation factor 3 subunit I): involved in, IC PMID:17322308; IDA PMID:17581632; IC PMID:18599441; IEA
- EIF2B3 (eukaryotic translation initiation factor 2B subunit gamma): involved in, IDA PMID:10900014; IDA PMID:16289705
- EIF2S3 (eukaryotic translation initiation factor 2 subunit gamma): involved in, IDA PMID:10900014
- EIF2B4 (eukaryotic translation initiation factor 2B subunit delta): involved in, IDA PMID:16289705
- ABCE1 (ATP binding cassette subfamily E member 1): involved in, IBA
- EIF4A2 (eukaryotic translation initiation factor 4A2): involved in, NAS PMID:19239892
- EIF3C (eukaryotic translation initiation factor 3 subunit C): involved in, IC PMID:17322308; IDA PMID:17581632; IC PMID:18599441; IEA; 1 more
- EIF3L (eukaryotic translation initiation factor 3 subunit L): involved in, IC PMID:17322308; IDA PMID:17581632; IC PMID:18599441; IBA; 1 more
- ABCF1 (ATP binding cassette subfamily F member 1): involved in, IMP PMID:19570978
- EIF1 (eukaryotic translation initiation factor 1): involved in, IDA PMID:12435632; IDA PMID:29987188; IDA PMID:9732867; IEA
- EIF2B1 (eukaryotic translation initiation factor 2B subunit alpha): involved in, IDA PMID:16289705; IBA; IEA
- EIF3A (eukaryotic translation initiation factor 3 subunit A): involved in, IC PMID:17322308; IC PMID:18599441
- EIF2S1 (eukaryotic translation initiation factor 2 subunit alpha): involved in, IDA PMID:16289705; IBA; IEA
- EIF3E (eukaryotic translation initiation factor 3 subunit E): involved in, IC PMID:17322308; IDA PMID:17581632; IC PMID:18599441; IBA; 1 more
- EIF4E (eukaryotic translation initiation factor 4E): involved in, NAS PMID:19239892; IEA; IBA

Genes annotated directly: involved in, IEA; IBA (5):
EIF1AY, EIF3CL, EIF4E1B, EIF4E2, EIF4E3

Genes annotated directly: involved in, IEA (15):
- AGO2 (argonaute RISC catalytic component 2)
- COPS5 (COP9 signalosome subunit 5)
- DENR (density regulated re-initiation and release factor)
- DHX29 (DExH-box helicase 29)
- DHX33 (DEAH-box helicase 33)
- EIF1AD (eukaryotic translation initiation factor 1A domain containing)
- EIF1B (eukaryotic translation initiation factor 1B)
- EIF2D (eukaryotic translation initiation factor 2D)
- EIF4B (eukaryotic translation initiation factor 4B)
- EIF4H (eukaryotic translation initiation factor 4H)
- EIF5 (eukaryotic translation initiation factor 5)
- EIF6 (eukaryotic translation initiation factor 6)
- MTFMT (mitochondrial methionyl-tRNA formyltransferase)
- MTIF2 (mitochondrial translational initiation factor 2)
- MTIF3 (mitochondrial translational initiation factor 3)

Complexes and other annotated entities (5):
- Eukaryotic translation initiation factor 2 complex: involved in, IEA
- Eukaryotic translation initiation factor 4F, EIF4A1 and EIF4G1 variant: involved in, NAS PMID:19239892
- Eukaryotic translation initiation factor 4F, EIF4A1 and EIF4G3 variant: involved in, NAS PMID:19239892
- Eukaryotic translation initiation factor 4F, EIF4A2 and EIF4G1 variant: involved in, NAS PMID:19239892
- Eukaryotic translation initiation factor 4F, EIF4A2 and EIF4G3 variant: involved in, NAS PMID:19239892

Further genes annotated to more specific terms (9):
EIF2S3B, MCTS1, MCTS2, MIF4GD, NCBP1, NCBP2, RBM4, RPS3, SLBP

Identifier: GO:0006413
Synonyms: translation initiation
Parent terms: is a metabolic process; part of translation
Child terms with annotated genes: cytoplasmic translational initiation (38); mitochondrial translational initiation (2)
